# anterior visceral endoderm

Organism: Homo sapiens
Source: Harmonizome dataset TISSUES Text-mining Tissue Protein Expression Evidence Scores
Set type: tissue
Association: protein-tissue associations from automated text-mining of biomedical literature
Measurement: association by text-mining

The anterior visceral endoderm (AVE) is an extra-embryonic tissue required for specifying anterior pattern in the mouse embryo. (BRENDA Tissue and Enzyme Source Ontology, BTO_0003361)

Genes (115):
OTX2, HESX1, DKK1, AVEN, CER1, LDB3, SFRP5, FLRT1, LHX1, PKDCC, MNX1, SIX3, EOMES, CRIPTO, ACE2, BMP4, MAS1, WTAP, HSD11B2, KCNA5, ACVR1B, FLRT2, GPC2, CNBP, FOXA2,
BPTF, TRIM33, PRICKLE2, GPC6, LIAS, CFC1, SOX17, WNT3, EGOT, GPC5, PURA, MAGI2, CELSR2, WNT3A, CELSR1, GPC4, NODAL, PRDM14, AMOT, WNT9A, GDF3, ACE, CYP26A1, IL1RN, CHRD,
FZD8, ZIC3, CLCN2, ACVR1C, FZD5, TBX6, IGF1R, TBX4, HOXB8, FOXH1, FZD10, FURIN, ATAD2, SMAD2, BMP8B, UBAP1, LEFTY2, ELF5, FZD7, DVL2, TGFB1, CELSR3, WNT2B, WNT6, PMEL,
GPC1, GBX2, OTX1, ADH1A, APOE, TFPI, WNT7B, NOS3, SOX1, ATP6AP2, ENDOG, ETS2, PCSK6, SOX3, SLC40A1, NOG, LRP6, DMBT1, DAND5, GZMM, FZD1, WNT10B, SMAD4, TBX5, FRZB,
POU5F1B, MME, KNG1, EN1, VEGFA, PITX1, PITX2, KCNJ2, POU5F1, SFRP1, IARS1, GPC3, CYBA, TES, ABO
